Organism: Macaca mulatta
Source: Gene Ontology annotations
Aspect: cellular component
Evidence codes: IBA biological aspect of ancestor; IEA electronic annotation

Genes annotated directly (1):
- HBB: part of, IEA; IBA

Genes annotated directly: part of, IBA; IEA (6):
HBA, HBA1, HBE1, HBG2, HBM, HBQ1

GO term: hemoglobin complex
An iron-containing, oxygen carrying complex. In vertebrates it is made up of two pairs of associated globin polypeptide chains, each chain carrying a noncovalently bound heme prosthetic group.
Identifier: GO:0005833
Synonyms: haemoglobin complex
Parent terms: is a protein-containing complex; part of cytosol
